# Porphyrias, Hepatic

Organism: Homo sapiens
Source: Enrichr library DisGeNET
Set type: genes associated with a disease
Resource: https://www.disgenet.org

Genes (9):
HMBS, CPOX, ALAD, UROD, FECH, PPOX, COX5A, CYP2B6, COX8A
